# abnormal cardiac muscle contractility

Organism: Mus musculus (genes given as human orthologs)
Source: Harmonizome dataset MPO Gene-Phenotype Associations
Set type: phenotype
Association: gene-phenotype associations from phenotyping studies of knockout mice
Measurement: association by various assays depending on phenotype

altered ability of the heart muscle to shorten or to develop increased tension, often measured by dP/dT max, fractional shortening (FS), velocity of circumferential fiber shortening (Vcfc), peak of aortic outflow velocity (PAV), and ventricular ejection fraction volume (Mammalian Phenotype Ontology, MP_0002972)

Genes (166):
RAF1, ATP1A1, MAPK8, ADM, ADRA1B, PRKG1, ATP1A2, PPP1R13L, NOL3, ARSB, CACNA1C, BCAR1, PDC, IER3, KLF15, PLA2G5, SRL, TBX3, PNPLA2, NKX2-5, PLIN5, LEP, SLC6A6, SLN, CTNNA3,
SLC8A1, IGF1, PTPN11, INS, TTN, MB, SMAD7, NCF1, GJC1, KLK3, TIMP3, CYP19A1, BRAF, CORIN, JUP, MYLK3, ATE1, LIMS2, COX7A1, ICAM1, SOD2, PDE4D, GIPC1, IDUA, GATA5,
FKBP1A, LAMA4, RYR2, IL6, ATP2A2, NDUFS6, LDB3, MYH6, SCN5A, TMOD1, NOS1, MYL2, APLNR, ITGB3, APLN, PLCE1, XIAP, PLN, NEK6, ASPH, TPH1, PAX3, SPEG, FHOD3, XIRP1,
PDCD1, MIR208A, SPP1, AKAP12, THBS4, HAND2, HOPX, SLC6A4, MYOZ2, FKBP1B, HSPB8, HPRT1, TERC, CASQ2, DNM1L, MIR22, MYH10, EFNA1, CDC42, HBEGF, NOS3, SLC4A1, IRX4, MAPK1, VAV3,
TRIM54, VCL, CLU, HMOX1, AIFM1, RXRA, VEGFA, CACNA2D1, FGF2, IVNS1ABP, CKM, RBM20, MYBPC3, NEDD4L, PLAU, LMNA, TXNIP, PDLIM3, SOD1, MTMR14, CSRP3, GLRX3, GJA1, ACE2, TNNT2,
HEY2, LEPR, PRKCA, PDLIM5, DES, SFRP2, HCN4, MMP9, ARRB1, CAV3, IL18, RRAD, KLF3, MAPK14, LAMP2, CREM, ADIPOQ, MED30, PIK3CG, TBX20, PLA2G10, MAP3K1, CERT1, NGF, CNOT3,
MEF2C, TRPM2, EP300, FXYD1, COL1A1, S100A1, GRK2, ANXA6, SHC1, KRAS, CAV1, PLAT, NRG1, ADCY6, THRA, PPARGC1A

Link: http://www.informatics.jax.org/searches/Phat.cgi?id=MP:0002972
